frontotemporal dementia and/or amyotrophic lateral sclerosis 4
Danio rerio, Alliance of Genome Resources disease annotations

An amyotrophic lateral sclerosis that has material basis in mutation in the TBK1 gene on chromosome 12q14.

Identifier: DOID:0110069
Synonyms: FTDALS4
Parent terms: is a genetic disease; is a Frontotemporal Dementia and/or Amyotrophic Lateral Sclerosis
Evidence codes: IEA electronic annotation

Associated genes (1):
- tbk1 (TANK-binding kinase 1): implicated via orthology, IEA based on TBK1 (Hsa)
